Papanicolaou smear of cervix or vagina with atypical squamous cells
Homo sapiens, Enrichr library PheWeb 2019

Set type: genes mapped to variants associated with a trait
Resource: http://pheweb.sph.umich.edu/

Genes (22):
- RGPD4 (RANBP2 like and GRIP domain containing 4)
- ZFP37 (ZFP37 zinc finger protein)
- SESTD1 (SEC14 and spectrin domain containing 1)
- AC021218.2
- FGD2 (FYVE, RhoGEF and PH domain containing 2)
- FOXRED2 (FAD dependent oxidoreductase domain containing 2)
- SNX10 (sorting nexin 10)
- ENSG00000185960
- CBY2 (chibby family member 2)
- DSCAM (DS cell adhesion molecule)
- SMARCA2 (SWI/SNF related BAF chromatin remodeling complex subunit ATPase 2)
- GRM7 (glutamate metabotropic receptor 7)
- CR1L (complement C3b/C4b receptor 1 like)
- ADGRD1 (adhesion G protein-coupled receptor D1)
- PACRG (parkin coregulated)
- CBLN1 (cerebellin 1 precursor)
- HRH4 (histamine receptor H4)
- CCBE1 (collagen and calcium binding EGF domains 1)
- SLC35F3 (solute carrier family 35 member F3)
- CNTN5 (contactin 5)
- KIAA1217 (KIAA1217)
- FBXL17 (F-box and leucine rich repeat protein 17)
